# endoplasmic reticulum tubular network

Organism: Homo sapiens
Source: Harmonizome dataset COMPARTMENTS Curated Protein Localization Evidence Scores
Set type: cellular component
Association: protein-cellular component associations by integrating evidence from manual literature curation
Measurement: association by literature curation

An endoplasmic reticulum part that comprises the membranes with high curvature in cross-section. (Gene Ontology, GO_0071782)

Genes (7):
RAB3GAP1, STIM1, ASPH, RAB18, RAB10, KPNB1, PARP16
